Organism: Homo sapiens
Source: miEAA, miRTarBase mature

microRNAs (3):
- hsa-miR-1-3p
- hsa-miR-124-3p
- hsa-miR-148b-3p

microRNA set: PSG9
